# positive regulation of branching morphogenesis of a nerve

Organism: Mus musculus
Source: Gene Ontology annotations
Aspect: biological process
Evidence codes: IMP mutant phenotype; ISO sequence orthology

Any process that activates or increases the frequency, rate or extent of branching morphogenesis of a nerve.

Genes annotated directly (2):
- Map3k13 (mitogen-activated protein kinase kinase kinase 13): involved in, IMP PMID:27511108
- Mecp2 (methyl CpG binding protein 2): involved in, ISO

Identifier: GO:1905492
Synonyms: up regulation of branching morphogenesis of a nerve; up-regulation of branching morphogenesis of a nerve; upregulation of branching morphogenesis of a nerve
Parent terms: is a positive regulation of developmental process; is a positive regulation of multicellular organismal process; is a regulation of branching morphogenesis of a nerve
Regulates: positively regulates branching morphogenesis of a nerve
